Phenotype: decreased protein localization to centromere
Species: Schizosaccharomyces pombe
Database: PomBase single-locus phenotype annotations
Description: A cell phenotype in which the localization of a protein to the centromere of a chromosome is decreased.
Identifier: FYPO:0006238
Synonyms: decreased protein localisation to centromere; decreased protein localisation to chromosome, centromeric region; decreased protein localization to chromosome, centric region; decreased protein localization to chromosome, centromeric region; reduced protein localization to centromere
Parent terms: is a abnormal protein localization to centromere
Child terms with annotated genes: decreased protein localization to centromere during vegetative growth (44)

Genes whose perturbation gives this phenotype (3):
- mhf2 (FANCM-MHF complex subunit Mhf2): mhf2delta (deletion, microscopy) PMID:36537249
- mis16 (histone H4 chaperone, CENP-A recruiting complex CENP-A chaperone Mis16): mis16-53 (unknown, Not assayed or wild type, Epitope-tagged protein immunolocalization experiment data) PMID:34810257
- mis17 (kinetochore protein Mis17): mis17-362 (amino_acid_mutation, Not assayed or wild type, microscopy) PMID:30967422

Further genes annotated to more specific terms (44):
dcr1 swi6 pds5 ssl3 chp1 cut3 cnp1 rdp1 dis3 mcl1 rnh1 hta2 cnp20 tas3 rhp6 csi1 dbp7 epe1 spc7 sim3 msc1 seb1 prp10 clr3 cid12
cwf10 snf21 sfh1 sgo2 clr4 rpb2 ago1 ckb1 ers1 spt6 chp2 mis6 hta1 hrk1 scm3 pol1 mis15 pob3 SPOM_SPAC9G1.08C
